fibular hypoplasia and complex brachydactyly
Danio rerio, Alliance of Genome Resources disease annotations

An acromesomelic dysplasia that is characterized by severe reduction or absence of the fibula and complex brachydactyly.

Identifier: DOID:0050790
Synonyms: acromesomelic dysplasia 2B; AMD2B; Du Pan syndrome
Parent terms: is a brachydactyly; is a autosomal recessive disease; is a acromesomelic dysplasia
Evidence codes: IEA electronic annotation

Associated genes (1):
- gdf5 (growth differentiation factor 5): implicated via orthology, IEA based on GDF5 (Hsa), Gdf5 (Mmu)
